GO term: formyltetrahydrofolate deformylase activity
Species: Pseudomonas aeruginosa PAO1
Database: Gene Ontology annotations
Description: Catalysis of the reaction: 10-formyltetrahydrofolate + H2O = (6S)-5,6,7,8-tetrahydrofolate + formate + H+.
Identifier: GO:0008864
Parent terms: is a hydrolase activity, acting on carbon-nitrogen (but not peptide) bonds, in linear amides
Aspect: molecular function
Evidence codes: IBA biological aspect of ancestor; IEA electronic annotation

Genes annotated directly (2):
- purU1 (formyltetrahydrofolate deformylase): enables, IEA; IBA
- purU2 (formyltetrahydrofolate deformylase): enables, IEA; IBA
